Organism: Homo sapiens
Source: miEAA, NPInter mature

microRNAs (11):
hsa-miR-4458, hsa-miR-490-3p, hsa-miR-1224-3p, hsa-miR-485-3p, hsa-miR-4500, hsa-miR-494-3p, hsa-miR-182-3p, hsa-miR-1306-3p, hsa-miR-6884-5p, hsa-miR-744-3p, hsa-miR-19b-1-5p

microRNA set: NONHSAG049079
